intercellular bridge organization
Danio rerio, Gene Ontology annotations

A process that is carried out at the cellular level which results in the assembly, arrangement of constituent parts, or disassembly of the intracellular bridge. An intracellular bridge is a direct link between the cytoplasms of sister cells that allows cells to communicate with one another.

Identifier: GO:0043063
Synonyms: intercellular bridge organisation
Parent terms: is a extracellular structure organization
Aspect: biological process
Evidence codes: IEA electronic annotation

Genes annotated directly (1):
- tex14 (testis expressed 14, intercellular bridge forming factor): involved in, IEA
